Organism: Homo sapiens
Source: Enrichr library DSigDB
Set type: genes related to a drug: targets, kinase assay hits, perturbation signatures and literature links
Resource: http://tanlab.ucdenver.edu/DSigDB/DSigDBv1.0/

Genes (35):
ESR1 ADAM10 ALDH1A1 NR1H2 CYP17A1 ABCB1 NR3C2 PGR NR4A3 NR5A1 RARB RXRA ESRRG CYP2C19 NFE2L2 CYP2D6 NR3C1 NR4A2 NR2F1 HNF4G CYP3A4 TDP1 AKR1C4 KCNJ1 HNF4A
RARA NR1H4 RORC RORA CYP1A2 RARG MAPK1 NR5A2 AR CYP2C9

Gene list: progesterone TTD 00010337
